Set: Difficulty walking up stairs
Species: Homo sapiens
Database: Enrichr library DisGeNET
Set type: genes associated with a disease
Resource: https://www.disgenet.org

Genes (20):
VCP, TFG, POMGNT1, POMK, DNAJB6, ANO5, VMA21, FLNC, KBTBD13, LMNA, DMD, PYROXD1, PLEKHG5, ACTA1, POMT1, DYSF, FKRP, TCAP, PLEC, MYOT
